# cell death: increased (hydrogen peroxide)

Organism: Saccharomyces cerevisiae S288C
Source: Saccharomyces Genome Database phenotype annotations

Genes whose perturbation gives this phenotype (4):
- PEP4 (proteinase A): null, classical genetics, exacerbates hydrogen peroxide-induced cell death PMID:21593793
- RHO5 (Rho family GTPase RHO5): activation, classical genetics, ~ 20% decrease in survival relative to wt after treatment with hydrogen peroxide PMID:18216266; activation, classical genetics, viability (CFU) decreased from 30% (wt) to 10% (mutant) in cells treated with H2O2 PMID:30670610
- TRM3 (tRNA (guanosine(18)-2'-O)-methyltransferase): null, classical genetics, increased percentage of non-viable cells after acute exposure to hydrogen peroxide induced oxidative PMID:32053677
- TRM7 (tRNA methyltransferase TRM7): null, classical genetics, increased percentage of non-viable cells after acute exposure to hydrogen peroxide induced oxidative PMID:32053677

Parent terms: is a cell death: increased
